18757432-Table1b
Homo sapiens, Harmonizome dataset GeneSigDB Published Gene Signatures

Study: PMID:18757432
Link: http://genesigdb.org/genesigdb/signaturedetail.jsp?signatureId=18757432-Table1b
Set type: PubMedID
Association: gene-PubMedID associations by PubMedID of publication reporting gene signature
Measurement: association by data aggregation

Genes (25):
EIF4EBP1, ZNF703, ADAM2, ADGRA2, ADAM18, ADAM9, NSD3, BRF2, ADAM32, PLPBP, ASH2L, PLEKHA2, ADRB3, DDHD2, RAB11FIP1, PLPP5, LETM2, GOT1L1, STAR, LSM1, HTRA4, BAG4, FGFR1, TM2D2, TACC1
